Organism: Homo sapiens
Source: DSigDB
Evidence: Therapeutic Target Database

Inhibitor (5):
- AKT1 (AKT serine/threonine kinase 1)
- AKT2 (AKT serine/threonine kinase 2)
- AKT3 (AKT serine/threonine kinase 3)
- BTK (Bruton tyrosine kinase)
- PDPK1 (3-phosphoinositide dependent protein kinase 1)

Compound: inositol 1,3,4,5-tetrakisphosphate
